Organism: Homo sapiens
Source: Harmonizome dataset GO Biological Process Annotations 2015 (part 2 of 2)
Set type: biological process

Genes, continued:
ADRB3, CDC6, HES6, NANOS3, HDAC3, TIPIN, AATF, IL11, POU3F1, NSD3, SP1, TAF7L, ZBTB25, NPPC, PRAMEF16, SNAI1, FOXH1, CBX6, ZHX3, DUSP26, EDEM1, ELP3, ZFP30, ZNF513, ARNT2,
TAF3, UBR5, ZSCAN23, TDG, VAX1, ZNF219, TAF1L, CACTIN, MAML2, GLO1, ZNF776, CELA1, ENG, TFAP2E, PBX3, HNRNPDL, CBX1, IKZF1, ZNF777, NACA, NDUFA13, RFX3, SMYD1, FUS, EXTL3,
HOXC11, CENPB, NCOA5, TBX5, TNNI2, ARFGAP1, ZNF638, ELK4, ZNF574, RTEL1, RLF, GAS6, SAP18, TOX4, MXD1, ZNF175, ATAD2, ANXA3, RGMA, CXXC1, SIX5, ZHX2, SCAND3, TSC22D2, PTTG1,
ZNF780B, CHRM4, BAZ2B, WWP2, TRNP1, ZBTB6, TMBIM6, AHNAK, CC2D1A, HOXA6, ZNF14, PSPC1, MDFIC, TRIM22, GJA1, DICER1, ERBB4, RRP8, ZNF195, LONP1, PPRC1, FOXD4L1, ISX, FOXK1, UCP1,
ZNF71, FOXA2, NR1H4, ZNF33A, NR0B1, ZNF616, HELZ2, KAT2B, BTAF1, IRF2BP2, ELF1, HOXC8, FOXP2, PAWR, ZNF784, PRDM1, TLE3, MRGBP, AFF2, POLR3G, BMP10, COMMD3, ZNHIT1, ETV2, ZFX,
CLU, EP300, HELLS, BRD3, ZBED3, POU3F2, ZNF398, DACH2, ZNF366, EDA2R, TFDP3, ZNF17, PURA, MED4, PLCB1, ADM, SMARCC1, ETV5, TRAF6, ZNF665, ZNF649, HBZ, CHD5, NOTO, CRY2,
ZNF239, KMT5A, SF3B4, PTOV1, UBC, ZNF471, GATA6, CUL7, TARDBP, ZNF319, PDPK1, ILF2, PAX5, ESR1, HLF, ZNF680, ZNF76, SSU72, ELF4, ZNF816, CDKN1C, EDNRA, ZNF599, BCL10, PQBP1,
ZNF134, CHRDL1, PYDC1, TLR9, POLR2B, ATOH7, TLX2, CALCR, RAMP1, ZNF496, ZNF550, DEPDC1, TXN, RFX5, ZNF730, ZNF746, TNFSF11, MRAP2, EGR2, HDAC8, MED13L, RASD1, ZNF135, PER2, ZNF169,
ACTR5, LRP8, SEC14L2, ZNF81, ZBTB46, ZNF844, TNFRSF1A, GOSR2, JAG1, ZNF584, ZSCAN20, ABL1, EEF1A1, CDT1, CRTC1, SLC30A9, ZNF417, SLC40A1, CAPN15, BAZ1A, PRDM15, ELOA3BP, NFX1, NOTCH1, KAT7,
RELN, PKIG, ZNF296, KRABD5, TAF13, TSHR, HJV, CARD11, ZBTB49, TRIM25, PLK3, ZNF782, ZMIZ2, ADAM8, NUPR1, RASL11A, HOXB13, PROX1, FZD4, MYPOP, PRR13, TLE1, AMH, ELF5, GCFC2,
TLX3, SIN3B, SOX30, KDM5B, ZNF700, SMAD2, NHLH1, ZNF740, NEK4, TRAF2, TAF6, PKIA, ACTN1, SETX, SMARCB1, USF2, HNRNPUL1, ZEB1, RGCC, CSNK2A2, IRF5, ZBTB7A, HNF1A, CPEB3, MAPK11,
MICAL2, OSTN, RNF168, ZNF786, HSF5, ZNF713, SRSF12, ZNF564, YWHAB, E4F1, IRAK1BP1, SSX7, CELF4, SRA1, MAPK3, IL3, ZNF514, ANKRD2, GABBR2, ZNF789, ATN1, ZNF778, GPR21, RNF4, ZNF419,
ZNF765, PLAG1, TENM1, MYO6, CUL4A, TAL1, FOXQ1, HES1, EZH1, H2AX, EGLN1, ZNF600, ZNF880, BRD7, OPRM1, SRPRB, HTATIP2, MAPK1, PSMD10, EDNRB, ZNF625, PPARA, ZNF655, CCNQ, TICAM1,
ZNF623, ARRB2, CDK12, MISO1, JMJD1C, ZNF488, RPTOR, THOC5, TMF1, CDK11A, PCGF2, PIF1, MC1R, AGER, ZNF521, GBX1, CBY1, ZNF845, TOX3, ERCC4, FOXP3, ZNF575, RBM22, PINX1, SSRP1,
RCOR1, GABPB1, CDC73, NFKBIL1, CRABP2, YIF1A, INS, ORC1, SPIDR, ZNF174, WNT6, THRAP3, ZNF716, CDKN1A, CUX2, KLF9, WNT4, ZBTB20, ASCC2, TAF9B, TBL1X, EAF2, ZNF566, ZNF580, SSX5,
USP9X, GUCA2A, MKX, ZNF502, ZNF785, ZNF383, NELFE, SUPT7L, GABPA, PLK1, MTF1, BARX1, ZNF146, EPHA5, AXIN2, HIC1, SMYD3, ZFP36L1, SNX6, ZNF337, GPBP1L1, NELFB, SALL1, CDYL, TRIP12,
PRAME, KDM4E, ENY2, ZNF586, TNIP2, H2AZ1, HRG, PELI1, EDA, MYB, MAP3K9, CCL2, HOMEZ, GMEB1, NCOA7, CHURC1-FNTB, TFEB, TRIM21, HCFC1, RIOX1, PEG3, RCOR3, IRF2, ERCC1, CIDEC,
CREBBP, ZNF362, ARID2, VSIR, PRRX2, RREB1, ETV4, NFKB2, ICE1, RHEBL1, ZNF670, MDM2, NKX3-2, CPSF4, BTRC, TAF1D, BSX, CSDE1, NKX6-1, ITGB3BP, KLF13, LTB4R2, FSHB, EBF3, ZBTB33,
PIAS1, NACC2, PLAGL1, EID3, EGLN3, DVL1, IRX6, ABLIM3, MLX, ZNF32, ZNF577, RAX, SP7, TSG101, RUNX2, NR2C1, YY1, DCAF6, MC4R, EBF2, ZNF74, YBX3, MED30, MTNR1A, CELSR2,
SP5, DCAF1, ZNF19, ZNF263, CHEK1, HOXB5, ZNF430, HSP90B1, H1-8, PPP1R15A, SALL4, BATF, FAM120B, PRAMEF6, ZFP36, MAVS, PRKCZ, SQSTM1, ZFP28, SUV39H1, DUX4L4, TCEAL2, PPP1R8, POU2F1, FOXA3,
ZNF33B, BRIP1, ZBTB3, CEBPG, TNP1, E2F1, TCF24, BCDIN3D, ZNF45, SKIL, COMMD4, TBX19, TWIST1, PIAS2, ZNF214, WWC3, SRSF4, NHERF4, SRSF1, BAG4, PARK7, BHLHE40, ZNF814, ZNF705G, ASH2L,
ZNF235, SOX7, FGF8, MED23, PDGFC, ZBTB47, HDAC11, SERTAD1, PDGFB, HRH4, LUM, ZNF469, WWP1, PFDN1, RACK1, PUF60, MSL3, C14orf39, ERBB2, ZFP69, HOXC10, ZNF683, MRAP, FLII, SERPINF2,
ZNF707, PPARGC1B, RAD50, SSBP2, ZNF490, IFI16, MIER3, MNDA, TRIM13, MAFK, NANOS2, CAMK4, ATP6V0D1, HLX, DHX36, RBPMS, ZNF138, HNF1B, VGLL2, KRABD4, SOHLH1, PRPF19, KLF16, ZNF766, HNRNPK,
TRAPPC2, PTPRK, GMEB2, ZNF311, FOXG1, RARG, IRX1, MITF, OPRD1, ZNF35, ABRA, TBX15, UHRF1, CNOT8, PAX3, ZNF384, ZNF674, AHCYL1, NFE2L2, TP53, MED26, INSIG1, FLNA, FZD8, MEGF8,
GCM1, INSIG2, KRABD2, ARID1A, HIRA, ZNF483, ZNF480, LOXL3, SEMA4D, ZNF410, PDX1, ZNF148, MSX1, MYT1L, ZFP36L2, ZNF213, ZNF473, NOTCH3, ZRANB2, DDX3X, PIR, ZFP14, HOXA11, RIPPLY1, KDELR3,
DVL2, P2RY1, DDX5, ARNT, BMP8B, ZNF354B, LIN54, CRHR1, CDAN1, E2F5, SMARCA2, PIK3R1, TAF1B, NKX6-2, RUNDC3A, NCOA2, MED15, AGO1, SP4, PHF2, EVX1, CSNK2A1, BARD1, ISL2, ZNF24,
PDS5A, ZMYND15, SETD6, PREB, FOXO3, IFNAR2, MED27, TRIB1, ARID5B, NRL, RBL1, HINFP, GUCA2B, S100A9, FERD3L, FGFR4, ZBTB45, TAAR2, ELOA3DP, SUPT20H, NR1I3, PHF20, MCF2L, PNPT1, PAXBP1,
BHLHA9, MBTPS1, ZNF546, ZNF233, ZKSCAN5, TRAF3, ACVR1, ATF4, RPS14, ZNF497, CCR2, RAF1, RSF1, BCL11A, SLA2, ZNF132, CGA, ATXN1L, FNIP2, STRN3, POLQ, WFS1, ELK3, ZNF510, ORC2,
PSMC3, KRAS, CASP8AP2, ARL2BP, ZNF160, DMRTB1, MECP2, SKOR1, PTGES2, RAMP2, MBD1, SRSF6, EED, BTF3, FEZF1, ELOB, THAP7, CIPC, ICAM1, PRNP, HDAC7, TAAR5, EGFR, MYBL2, SERP1,
CCNH, OTULIN, LPIN1, BRMS1L, RAPGEF3, EGR1, NFATC3, MTOR, ZBTB34, FOXJ2, INO80, ZNF202, FZD1, ZBTB35, HOXB7, PHF11, BACH2, ZBTB8B, ELAVL2, RCAN1, TEAD3, SMO, NFAM1, LZTR1, MTF2,
ZNF234, FABP4, IFNK, PRMT3, CXCL9, MALT1, ZNF771, MESP2, SATB2, SLC25A23, MORF4L2, MAMSTR, RBBP8, TOX, SUDS3, ELP4, GSC, ID1, SCML4, RBFOX1, MBD3, TRERF1, ZEB2, CAMK2A, HEY2,
TRIM52, CYTL1, HOXC9, ZNF227, PRAMEF15, LRP5, P2RY13, HTR1B, SKI, ID2, ZNF486, SHOX2, GLI2, SPZ1, TSHZ3, GALR1, BLOC1S2, TAF2, TAF11, ZNF25, GCG, RNF169, ZNF140, EN2, MDFI,
SMARCA1, HEXIM2, SMURF2, ZNF672, CMKLR1, RAD17, GMNN, ZNF8, SIRT6, GAS7, EID2, ZNF331, ZNF451, PPP1R13L, MAS1, HMGXB4, ZNF251, MMS19, TOM1L1, DPF2, ARHGEF2, SATB1, VPS36, ZKSCAN3, PKHD1,
GTF2IRD2, ZNF75A, RORA, DCANP1, FOXA1, HTR1E, MAFB, RAN, CD38, EHMT1, ZNF250, GRM5, SENP2, RORC, RITA1, BRCA1, CREB3L3, AGT, TFAP2D, NAT14, HMX3, ONECUT2, RARB, KLF10, ZNF750,
TP53INP2, PDE2A, ZNF837, TARBP2, SIAH2, HOXB3, MAF1, ZNF781, ZNF347, POLR2K, NKX2-2, MED20, NRIP2, RHOG, RECQL5, SMARCD2, EID2B, MED6, BACH1, USP21, RXRG, ERCC2, FGFR3, PRMT7, ESR2,
MSRB2, PARP10, TGFB1, ZNF260, NUCLEOLIN, MAPK12, OGG1, ZNF444, C1D, CASK, DEDD, PSRC1, GIPR, TFIP11, ZNF414, TFB2M, SMYD2, NCOA1, MED22, NFKBIA, ACOD1, HTATSF1, FOXE3, WAC, CASP3,
ZFY, NFE2L3, TBX21, ZNF229, TFAM, HOXD13, NACC1, KPNA6, STAT4, NFATC2IP, ZBTB1, DDX20, MET, FLI1, SETDB1, ENO1, CIITA, NTRK1, UFL1, BRPF1, CHD6, MDM4, PF4, PKNOX1, NFKBIB,
ZNF143, CHP1, UNCX, PCID2, MAPK10, GPR161, IRF9, HIVEP2, APP, PCGF1, MTERF1, BCL9L, TMEM161A, ZSCAN4, NPAS4, AKAP5, WWOX, L3MBTL4, MAPK7, CSDC2, TONSL, HELT, DNTTIP2, SIRT1, ZNF324,
ZNF516, STAT5A, POU1F1, SAMD11, ELL, MAP3K7, SNAPC4, KLF5, DRAP1, RCBTB1, DRD4, DMTF1, RFC1, PDIA5, PTPN14, NRARP, ADD1, ZBTB9, NR4A3, ZNF222, TNFSF18, SMAD7, SRCAP, HEY1, CD40,
UBE2I, GLP1R, AKNA, MYCL, ZNF727, PHF10, MYT1, ALX4, EGR4, KAT2A, GTF2IRD2B, LMO3, HBE1, UTP4, SETSIP, CD86, IRX2, IRF3, RNF8, MAF, ZNF117, BCL6B, INO80E, TICRR, ZNF7,
POMC, TRIM62, KLF8, TNKS, CYLD, ZNF709, WNT2, IKZF4, ZNF165, UBE2B, GATA4, RUNX3, ZNF248, IL1B, THAP1, BLZF1, HNRNPLL, ZNF518A, CTCF, GSK3A, IKZF3, PTGIS, PRDM2, HEATR1, YY1AP1,
ZNF22, SCAP, BCL9, HRH1, ARID3A, FOXO4, ITGB1BP1, PDGFRB, ZNF541, ZNF624, TUT4, ATP5IF1, APEX1, IRF2BP1, PINK1, VPS25, WWC2, ESCO1, POFUT1, ZNF668, ZNF70, WRAP53, ASNS, ZNF99, FASTK,
SLC9A1, MLLT6, MYNN, FOXN2, RHOQ, HOXD3, ZNF792, ZNF197, TRIM14, GDF7, SSTR4, FADS1, TBX2, DYNLL1, OR7D2, CITED4, HSF4, ZNF878, ARGLU1, ZNF34, ZNF12, HIPK1, DAPK3, CD36, SPEN,
CRIPTO, DRGX, ZNF576, ZNF182, NKRF, CDH1, ZNF689, RAMP3, CARD14, ZNF561, ZNF395, TFCP2L1, DRD5, SRSF7, ZNF267, IFI27, ZSCAN1, ZNF675, ID4, PAX4, IL25, CCAR2, TRAK1, MIDEAS, ZNF587B,
NONO, FOXN3, NODAL, SND1, BIRC2, RFX7, BHLHE22, ZNF555, ETV1, ZBTB21, ADCY7, NELFA, ZNF230, ING1, ZNF618, FOXD4, ZNF578, NR4A2, NDP, GLIS3, NTRK3, ZFP90, SMARCE1, MAPK8IP1, ZNF404,
ZNF597, MED24, ZNF696, GTF2E2, CREBRF, ZNF280C, USP2, MED12L, ZNF562, TRAK2, TCEAL4, KAT6B, ZFPM2, FHL5, ZBTB5, TAF5L, PRDM7, TEX15, MBD2, POLR2F, DNAJB5, MBD3L4, ZNF708, ZNF737, PRDM5,
VSX2, HNF4A, PTCD2, PARP16, PRDM13, FHIT, FOSL1, CAMK2D, NKAP, RNF141, TBL1XR1, ZSCAN10, IL4, TRIM40, ZNF711, ZNF529, DMRT3, ZKSCAN8, BRDT, NFYA, MAFA, CKAP2, PPP2CA, LHX1, SAFB,
ZNF304, NAB1, ZNF677, ZNF732, FRYL, ABCA2, ZNF596, RBFOX3, TFEC, VPS72, ZNF367, ATF7, NPAS3, AKT1, PCGF3, ZNF701, ELANE, ELF2, HHEX, ZMIZ1, GNG7, MSH2, CHRD, EIF2AK3, PPP4C,
ZXDA, FOXL1, PPP3R1, ANKRD30A, PIK3CA, VGLL1, ZNF570, CNOT6L, TNFSF8, YBX1, ZNF90, ZNF560, ZNF282, MAPK8, PER3, FOSB, RNF41, EGR3, ZNF639, DCC, GRIN1, TYMS, SMARCA5, GTF2E1, LEP,
NR4A1, NPAS1, PAX8, IWS1, ZIC3, DLL1, GTF2I, SRPK1, ZKSCAN4, FOXD4L6, PRDM4, ACVR1B, DBF4B, PBX1, TAF1A, HOXC6, ZFP41, LRRFIP1, KDM7A, PRKCG, ITCH, TAF9, COL1A1, ZNF671, DEAF1,
ZBTB41, KHDRBS1, NR2C2, TTC5, ZNF335, TFAP2A, ACTN2, SMAD6, SCML2, CCNT2, TRIP13, NOSTRIN, ZZZ3, ANKRD42, IRAK2, ZNHIT3, TRAF7, FLCN, CRLF3, ZNF606, RPS6KA1, TRA2B, RYBP, VAPB, ZNF280B,
MBTPS2, TESC, TLE5, TCF20, BCL6, CBX7, ZNF184, PBX4, PIM2, ERN2, ARID4B, LHX8, L3MBTL1, NPR1, SNW1, NFATC2, AHRR, GTPBP1, MED19, ALK, HES7, PEX14, CREB5, GATA5, FOXI2,
GREM1, ZNF408, YEATS4, ZNF121, EFEMP1, APBB2, FGF10, HMOX1, SCAND1, CCNK, LIF, CCNE1, IL1A, ZSCAN31, EDN1, TRIM37, GZF1, ZNF611, DHX33, TEAD4, SUPT16H, RNF187, ZNF396, NKX2-1, UBB,
ZNF302, HEXB, GTF2H4, ZNF790, OSR2, GHRH, SAFB2, TRIB3, MEAF6, PHB1, EFCAB6, ZNF358, TBX3, CDK7, U2AF2, SIRT5, FST, STAG2, TGFB1I1, GRM7, GRM2, SALL3, HRAS, ZNF440, ANKAR,
TNFSF13, CGGBP1, ARHGAP35, ZNF891, KDM8, PRRX1, SIX1, DMRTC2, KIT, ESRP1, ZNF212, HAND2, BEX1, GLIS2, PHTF2, TSC22D1, CENPK, MED14, RBBP5, BEND6, ITGA8, SP3, ZNF620, SON, ZNF3,
PNN, COMMD5, NDN, DUX1, RAD54L2, TAF5, CHP2, RBBP4, SMAD3, CXCL8, ZNF583, IFT74, TCEAL1, ASCC3, TAAR6, CTH, SS18L1, ATXN1, ZNF614, RASA1, DCTN1, SIX6, DEDD2, ETV3L, KMT5B,
SREBF1, HOXA5, RIPPLY3, CIDEA, FIGN, MZF1, DDIT3, NBAS, FNIP1, SCMH1, PHF6, RGMB, KLF12, NFIX, AVP, CLK2, SUPT4H1, POU6F2, DHFR, RARA, RHOXF2, ZNF554, GTF2F2, HDAC6, PLSCR1,
TP63, PGBD1, XRCC5, CSF2, NR1D2, UBN2, CBX3, EAPP, NOS3, WNT5A, MC2R, HMG20A, MORF4L1, ZNF688, NOS1, CRY1, ZNF658, CDX4, MTPN, RFXAP, IER3, HOXB8, CDK11B, ZBTB10, PTH,
KHSRP, PRDM12, NKX6-3, AVPR2, RBMY1A1, KDM3A, CRH, CTDSP1, ZNF582, CCNA1, PPP3CA, TAB1, MLLT1, IKBKG, MID2, DOT1L, DNAJC17, SUPT5H, SNAI2, PRMT2, CLK3, TLE6, PCBD2, STK16, ZNF879,
CAMK1D, HDAC5, IFNA2, PRDM8, E2F7, HEXIM1, MBD3L1, NFE2L1, NR3C2, IGFBP1, PHTF1, CCDC85B, AICDA, APBB1, CDK5RAP2, IRX4, ARID5A, ZNF28, ZNF850, BMPR1A, NR1I2, TCF25, ZNF714, DNMT3L, SMARCC2,
DNAJC2, UBP1, FZD5, HOXB9, TBX20, NEUROG1, CIC, TERF2IP, ZBTB38, CRX, CAMTA2, RLIM, ZNF16, ZNF83, ZNF587, ZFHX4, SOX8, PRKCB, STAT5B, ZNF324B, ZNF501, ZNF705A, PTF1A, ZP3, GNAL,
HIF1AN, FOXC2, POLR3C, ADORA2B, BAHD1, DACH1, NCOA3, CBX5, FGF1, GTF2IRD1, STAT1, MOV10, NFATC1, CACYBP, FAM170A, NF2, PAX6, EYA2, ACTR8, STAT6, MTA3, SP9, GLI1, ZNF484, ZNF333,
TBX6, DNM2, ATF1, POU3F4, ICMT, TRPS1, COMMD1, CARHSP1, PICALM, LDB1, MAEL, ZNF180, ZKSCAN2, PA2G4, SARNP, ZNF875, IGF1, LTF, PAK3, ZKSCAN7, CRTC3, BCL2L12, ZNF391, ZNF592, DSG4,
CSRNP3, MED9, BAK1, WIZ, TIRAP, KPNA2, KDM1B, ATOH8, SRY, FSTL3, GTF2H1, SNAI3, CSF3, ANKRD17, EPCAM, ABCG1, NR1H2, GNAI3, NFXL1, DDX11, TFPT, ZIC5, NAA16, TPP1, YBX2,
SNAPC1, MAK, ELL3, GUCA1A, FER, ZFP92, LMX1B, TBX18, NOVA2, HMX1, SOX14, UBR2, ZNF407, PTBP3, RIPK2, SKOR2, CALR, APOBEC1, ZIC2, ELP1, KCTD1, HES5, ATF6, CAV1, ECSIT,
ZSCAN26, NKX2-4, YAP1, GTPBP4, RAX2, TADA2A, DAZAP1, TAL2, FOXK2, RBPJ, HDAC4, GLRX2, RFX2, EYA1, HOXB4, CASZ1, RNF20, VEZF1, ZNF468, NUP62, SLIRP, BARX2, MMP14, ZNF431, TRIM8,
MRPL12, MPHOSPH8, NBN, AKIRIN2, NFKBID, ZFP3, ZNF397, RAI1, EIF2AK2, GUCY1A2, HAND1, HAT1, CCDC88A, CNOT2, BMP2, GLIS1, SNIP1, MAX, ATR, ASXL3, EEF1D, RNF14, RBMXL1, WIPI1, CAP2,
MYCBP2, PDLIM1, ZNF205, ZSCAN18, ARHGAP22, DRD3, MTA2, SMARCD1, ZSCAN2, CTDSP2, PARP1, DDX17, UBA52, ZNF836, OTUB1, TAF1C, SERTAD3, EAF1, HMG20B, CHEK2, KLF1, PRICKLE1, IRX5, BATF2, ARID3C,
MLXIPL, STING1, BMP4, MSX2, KDM1A, ZNF124, ZCCHC12, ABCA1, ERCC3, LMNTD2, CREB3L1, GCLC, ZNF2, SOX1, NLK, DKK3, CDC7, MSH3, ATF5, ELOF1, MAP2K6, CAND2, SKAP1, COMMD6, USP15,
PML, BRD9, UBE2N, PRKAR1A, L3MBTL3, ZNF500, STAT2, AEBP1, CAMTA1, GDF5, ZRANB3, PKN1, TNRC6C, SAMD4B, FUBP3, GBX2, SF3A1, NKX1-2, PADI2, FBXO5, UCHL5, SRSF2, MIER1, SOX13, TRIP4,
ZNF563, ZFP64, MC3R, TCF21, HNF4G, SHH, ZNF442, LILRB1, NRF1, BRMS1, SP140, SCAI, NFKB1, BRWD1, HMGB2, ZNF479, KDM5A, ZNF221, RHOH, CDK5R1, ZNF799, ANHX, VIPR2, KMT2B, OLIG3,
ZSCAN29, ATF2, ANKRA2, ILF3, PPM1A, NPAS2, ZNF699, CALCA, WDR5, HESX1, ZNF652, ZNF318, HNRNPD, POU5F2, ZNF41, GCM2, MAP2K5, EDRF1, ZNF787, HUS1, ZNF829, ATP8B1, TLX1, DNA2, HDAC1,
TLE2, PARP3, ZNF567, ZNF300, FGF2, EBF1, HDAC10, OTP, S100A1, LRP6, GPR3, AGO2, JMJD6, ADORA2A, TGFB3, PLPP3, ELOC, IL6, BIRC5, GALR2, FSTL1, RCVRN, BUD31, APOBEC3F, SET,
NEUROD4, ZNF80, ADCYAP1, ACD, PER1, XRN2, LBH, PRPF6, ABLIM1, NKX2-5

Gene list: regulation of nucleobase-containing compound metabolic process
Any cellular process that modulates the frequency, rate or extent of the chemical reactions and pathways involving nucleobases, nucleosides, nucleotides and nucleic acids. (Gene Ontology, GO_0019219)
Link: http://amigo.geneontology.org/amigo/term/GO:0019219
